# Hepatitis C

Organism: Rattus norvegicus
Source: miEAA, miRWalk Diseases mature

microRNAs (3):
- rno-miR-127-3p
- rno-miR-200b-3p
- rno-miR-34a-5p
